GO term: UMP biosynthetic process
Species: Mus musculus
Database: Gene Ontology annotations
Description: The chemical reactions and pathways resulting in the formation of UMP, uridine monophosphate.
Identifier: GO:0006222
Synonyms: UMP anabolism; UMP biosynthesis; UMP formation; UMP synthesis
Parent terms: is a pyrimidine ribonucleoside monophosphate biosynthetic process; is a pyrimidine ribonucleotide biosynthetic process; is a UMP metabolic process
Child terms with annotated genes: 'de novo' UMP biosynthetic process (3); UMP salvage (6)
Aspect: biological process
Evidence codes: IBA biological aspect of ancestor; IEA electronic annotation; ISO sequence orthology

Genes annotated directly (2):
- Uprt (uracil phosphoribosyltransferase): involved in, ISO; IEA
- Umps (uridine monophosphate synthetase): involved in, IBA; ISO; IEA

Further genes annotated to more specific terms (8):
Cad, Cda, Dhodh, Uck1, Uck2, Uckl1, Upp1, Upp2
